Organism: Homo sapiens
Source: Harmonizome dataset HMDB Metabolites of Enzymes
Set type: metabolite
Association: protein-metabolite associations by manual literature curation
Measurement: association by literature curation

Genes (34):
- APOA1 (apolipoprotein A1)
- APOA4 (apolipoprotein A4)
- APOA5 (apolipoprotein A5)
- APOB (apolipoprotein B)
- APOC3 (apolipoprotein C3)
- APOE (apolipoprotein E)
- CD36 (CD36 molecule (CD36 blood group))
- CEL (carboxyl ester lipase)
- CES1 (carboxylesterase 1)
- CETP (cholesteryl ester transfer protein)
- CPT1A (carnitine palmitoyltransferase 1A)
- CPT1B (carnitine palmitoyltransferase 1B)
- CPT2 (carnitine palmitoyltransferase 2)
- DGAT1 (diacylglycerol O-acyltransferase 1)
- DGAT2 (diacylglycerol O-acyltransferase 2)
- LIPA (lipase A, lysosomal acid type)
- LIPC (lipase C, hepatic type)
- LIPE (lipase E, hormone sensitive type)
- LIPF (lipase F, gastric type)
- LIPG (lipase G, endothelial type)
- LPL (lipoprotein lipase)
- MGLL (monoglyceride lipase)
- MOGAT1 (monoacylglycerol O-acyltransferase 1)
- MOGAT2 (monoacylglycerol O-acyltransferase 2)
- MOGAT3 (monoacylglycerol O-acyltransferase 3)
- MTTP (microsomal triglyceride transfer protein)
- P4HB (prolyl 4-hydroxylase subunit beta)
- PLB1 (phospholipase B1)
- PNLIP (pancreatic lipase)
- PNLIPRP1 (pancreatic lipase related protein 1)
- PNLIPRP2 (pancreatic lipase related protein 2 (gene/pseudogene))
- PNPLA3 (patatin like domain 3, 1-acylglycerol-3-phosphate O-acyltransferase)
- PNPLA4 (patatin like domain 4, phospholipase and triacylglycerol lipase)
- SLC27A1 (solute carrier family 27 member 1)

Set: TG(15:0/20:5(5Z,8Z,11Z,14Z,17Z)/22:5(7Z,10Z,13Z,16Z,19Z))
Link: http://www.hmdb.ca/metabolites/HMDB43740
